Gene list: PMC4219757-pone.0111515.s002.xlsx-BROAD C2 DDR1 Or TGFBI-Unnamed 2 DDR1
Species: Homo sapiens
Database: Enrichr library Rummagene kinases
Study: PMC4219757
Set type: gene sets mined from supplementary tables of open-access papers
Resource: https://rummagene.com/

Genes (186):
ABCA12, ACSBG1, ADAM12, ADAMDEC1, AFF2, AGTR2, AK5, ALOX5, ANKRD1, ANKRD55, ANXA1, APOC1, ARG2, ARSJ, ATF2, ATP6V0D2, AVPR1A, BAMBI, BHLHE40, BMP3, BMP4, BMPR1B, BNC2, BPGM, CAMK1D,
CCL15, CCL23, CCR2, CD5, CDC42, CEACAM1, CEACAM5, CEACAM6, CEACAM7, CER1, CFH, CFL2, CHST4, CKMT1A, CKMT1B, CNRIP1, CNTNAP3, CNTNAP3B, CNTNAP3C, COL6A3, COPS9, CPEB2, CSTA, CUEDC1, CYP1B1,
DCLK1, DDR1, DDX3Y, DMD, DNM3, DUSP6, DZIP1, ENTREP1, ERG, EYA4, F2RL1, F2RL2, FABP4, FAM107B, FGF5, FGFR3, FHDC1, FMNL2, FOXC1, FOXP1, FUT9, GADD45G, GALC, GLCE, GLIPR1,
GLIS3, GLS, GPR18, GPR35, GREM1, HAS2, HCRTR2, HEY1, HLA-DQB1, HLA-DQB2, HNF4G, HOXB2, HTR7, IGF1R, IGFBP7, IL12A, IL6, INHBB, ISG15, JCAD, KCTD12, KIF5C, KRT27, KRTAP3-1, LAMA4,
LCK, LCP2, LEF1, LPL, LRIG1, LYPD1, MACF1, MAMLD1, MAP3K5, MAP3K7CL, MAST4, MATN3, MEF2C, MFAP3L, MLPH, MMP1, MMP13, MPDZ, MPRIP, MSC, NDN, NEBL, NFIA, NFIB, NID2,
NREP, NRXN1, NTRK3, PCDH9, PCDHB10, PCDHB14, PCDHB9, PCK1, PDLIM5, PIP4K2A, PLAC1, PMEPA1, PODXL, POU1F1, PPM1E, PRKACB, PRSS12, PSG1, PSG3, PSG4, PSG6, PSG7, PSG8, PSG9, PTGS2,
PTPRC, RAPH1, RASGRF1, RCAN2, RGS13, RIMS2, RPS21, RPS6KA5, S1PR1, SCRG1, SEC61A2, SERPINB2, SGK1, SLC14A1, SLC4A10, SLC7A11, SORBS1, SRGN, ST3GAL2, ST8SIA4, STMN2, SYNPO2, TACC1, TCIM, TENM2,
TGFBI, TGFBR2, THSD7A, TLE4, TNFSF4, TRPS1, TSC22D1, UTRN, ZCCHC24, ZDHHC17, ZDHHC2
